# Anterodorsal nucleus

Organism: Mus musculus (genes given as human orthologs)
Source: Harmonizome dataset Allen Brain Atlas Adult Mouse Brain Tissue Gene Expression Profiles
Set type: tissue
Association: gene-tissue associations by differential expression of gene across tissues
Measurement: gene expression by in situ hybridization

High expression (946):
CLU, PROM2, RSPO1, CCDC134, NTAQ1, ARHGEF40, NANOS3, MRPL41, LIN52, APOF, RBFOX1, AK9, GULP1, CTNNB1, ISM1, POLD4, FAM81B, COASY, DNAJC4, NDOR1, KLF14, RAD1, GAMT, JAM3, MYO5C,
CCDC169-SOHLH2, CHRNA4, PTER, PCOLCE2, EPS8L2, DDR1, SPAG8, SLC13A4, TAGAP, SLC39A13, STAU2, KLK7, GPX8, F2R, ZNF507, PAX1, FAM91A1, F13B, SNTB1, CARS1, DRC7, DBI, MUSK, MTA2, DUOX1,
PHLPP1, ZCCHC24, VHL, IGSF9B, NXT1, CNTN4, RUFY2, HEXIM2, GRID1, UBE2Z, PHF5A, BBS9, CKAP5, SORCS3, DOCK6, IDH2, ZNF605, FLNA, RRM2, CFAP95, OR14J1, ST6GALNAC2, MICOS13, FABP5, SLC16A2,
SNAPC3, TTC21A, PCOLCE, CENPC, ACTR1A, CFAP126, PPP1CB, CFAP70, FAM229B, CAPSL, KIF11, KIF9, MEGF11, OR4N5, NRN1L, CALR, ORMDL2, TMEM245, PADI1, CTNS, LOC728637, AQP1, CD9, PNP, ITSN1,
SYT6, STXBP4, SYS1, KRT18, RNF145, NCDN, RBM27, KAT14, LOC100652824, MIEF2, RP2, LUC7L2, IGFBP2, WFDC2, MAP3K8, CYB5R2, CORO1B, DNALI1, WWC1, FAM151B, EPPK1, ZIC4, KLHL28, BRME1, PRPS2,
CERS2, VEGFA, LAMC3, ATP11C, HSPA2, ZFP91, GRK5, NPC2, ADNP, B3GAT3, MYO3B, OSBPL5, KCNH6, GABRB2, CCDC17, XKR9, TNFSF8, TRPV4, PLEKHG3, HSPA5, CTSC, MFRP, SGK1, VSIG10, SPATA25,
TALDO1, CNN3, EFHC2, CIMIP4, IAH1, ECRG4, CLIC3, RAB12, KCNS2, CD63, NFATC1, ARCN1, AMPD1, TM4SF1, IGF1R, KLHDC8A, PLTP, AMOTL1, MVK, CCDC184, NDRG1, MGST2, TEKT1, PPP1R9B, SPATS2,
LMTK1, AP4M1, ACACB, IRAG2, HIP1R, HENMT1, KPNA2, TSGA10, KLF3, B9D1, CSRP1, ARHGEF5, DYNC1H1, HLTF, NUP54, NAA30, TGFBR3, CLEC14A, CATSPERD, CORT, CA12, TTR, STRAP, SPAG7, B3GNT4,
ECH1, RBPMS, COL8A2, SLC6A16, ZMYND10, SLC43A3, SLC39A12, PGK1, SORBS3, PCCB, SAXO4, LARP4B, ATP7A, DYNLRB2, CFH, SAMD5, FLCN, ZFAND6, ST13, EMB, LEPR, TUBGCP6, RNASET2, RIN3, LRRC55,
VCP, GSS, ACYP1, PABPC1L, CFAP161, IL1A, ENDOG, LRP6, EFHC1, UROS, RLIM, OS9, NPL, MXRA8, PRLR, NPR3, ANKRD45, PDPN, KCNJ13, CRELD2, PDIA4, CLDN2, PRR32, UQCR10, ELOA,
PHF14, ID4, POLB, AMN1, ANKRD44, CHST11, GNAI2, ZC3H12A, SMCO2, EPHX2, RARRES2, SLC4A2, GGNBP2, TCN2, MDFI, TMPRSS15, TAF4, LGALS3BP, SLC26A11, RELCH, BORCS7, BCL2L11, TMEM163, RDH14, RBM47,
TMEM107, SPAG16, SLC2A1, LRATD2, FAM216A, FAM174A, PAQR5, SPATA33, FGD4, CTSV, CD82, TOM1, HAUS1, C5orf47, PIK3CB, PLEKHG1, TSNAXIP1, TOGARAM2, ITGB2, LIMD1, CYB561, CALML4, STEAP1, CNMD, LBR,
NIPSNAP2, PTN, NID2, OSM, ZMAT4, BLTP3B, USP2, PPFIBP2, MAN2B2, PHACTR2, MRO, ARHGAP42, MMP14, FIRRM, ABCA9, PDIA6, TRPM3, PRSS45P, MIF4GD, CDK11A, FITM1, TMEM72, GPBP1L1, TNFAIP8, HOATZ,
GGH, TMED10, ECHDC2, HPGD, PBXIP1, DSTN, KIF27, TMEM212, DNAAF3, EML3, TSSK4, LRRC20, DXO, FMO4, RCOR1, CFAP91, ASPSCR1, ATP11A, SLC23A2, PTGDS, PARVB, AK7, SLC12A2, OR4K5, ZNF469,
OCEL1, VWA3B, CFAP44, SEMA5A, ERGIC2, ZCCHC4, USP18, FAM162B, INPP4B, MITD1, PTCRA, TMA7, CD81, HVCN1, SEMA3B, SERPINH1, TMEM106A, KL, CAPN5, GSN, EQTN, CA14, MMP2, FKBP9, SNUPN,
IFT43, ITPRIPL1, DNAH2, BICC1, RPL7, NDST1, GZMA, LIN37, FADS2, GRK1, CHD9, TREML2, KIF1C, ADAP2, CLDN1, EVA1B, CLTRN, SEMA3G, IMP4, OXSR1, EDN3, RS1, MYOC, CAB39L, RNF220,
TMEM151A, ID1, TMEM106B, ANKUB1, FCHSD2, WLS, CLEC4D, ADGRG7, C16orf46, CYCS, FOXJ1, LOC100506944, CDK8, TTC16, LRCOL1, CFAP69, HSPE1, TNFSF4, INMT, PDE6B, GNG5, ZAN, IRS2, TSPAN2, UBA1,
NAAA, COL27A1, PDCL3, EMILIN1, GPR107, PDLIM4, S100A1, MOSPD2, TMEM131, RALGPS1, CXCL12, TIMP3, RNF113A, TET2, SIM1, SNRNP35, AZI2, BRMS1L, MLF1, PHKA1, C2CD4C, H1-2, ACE, PAQR8, AVPR2,
CFAP43, ATP1B2, WASHC3, ANXA7, RBM5, NECAB1, SUCLG2, RPF2, LOC100505767, PSME2, BTBD3, DDAH1, SPEF1, LSAMP, TTLL7, DNAJC3, FHAD1, POLDIP3, PCMTD2, ZNF658, STK38L, RGS20, AIP, GRXCR1, ALAS2,
FBXO48, COBLL1, SMAD4, OXGR1, ENOX1, DLST, FAM221B, ZCCHC17, ABHD2, MSX1, LRRC71, ETFBKMT, HACL2, CECR2, DNAH12, HSPB8, LAMA5, SSUH2, FPR2, L1CAM, AKAP14, TBCK, GLO1, GPR132, PARVA,
STK39, CACNA2D4, DRC2, LRRC36, ZNF143, H2AJ, PALMD, PPP1R37, SERPINB7, CLEC4G, ZNF706, MVB12B, SMO, COL9A3, CZIB, EFEMP1, ADCY2, RAB11B, OPA3, TGFB2, RDH5, C20orf96, PPP2R5B, MFN2, RAB5A,
ABCC4, RNF180, SPA17, ZCWPW2, DUSP13B, MYO7A, CXCL6, MOCS3, GRK4, ACBD4, PLIN5, SPRY4, VAMP7, RTTN, OCA2, C1QL2, CDKL3, SNX9, IFTAP, RSPO3, SGMS2, P4HB, XPNPEP1, CFAP157, STXBP3,
DPYSL2, EZR, CIB2, TIMP2, TNFSF14, PIERCE1, SMPDL3A, SHLD1, NEURL2, CFAP100, NCBP3, DLEC1, TRIAP1, RASEF, CCDC157, SYNJ1, TECRL, HCFC1R1, GLP1R, HFE, SLC45A1, PANK1, TTLL8, ACBD5, MCAT,
EEF1A1, CACTIN, GID8, CACNA1G, AEBP1, CCDC60, RSPH14, DDX55, SCIN, PRR15, DNAH6, RANBP10, TRIOBP, EPN3, PROX1, COL4A4, SLC15A5, FADS1, NHLRC2, GPX1, BOLA1, MTHFS, PRKCD, CDHR4, C22orf23,
KRT76, LRATD1, IL36A, MMUT, MAP3K19, CERS4, STON2, CTNNA1, PPIL6, HSPG2, KDM4D, CFAP141, ZNF416, FDFT1, RAB1A, PTPRN2, LACTB2, MAVS, ETFA, SGO1, ADAM12, MTHFD1, FAM149A, NOTCH2, BOD1,
HIRA, SPCS1, INPP5A, SPARCL1, SP2, TEX9, IDO2, ZKSCAN5, CDNF, TMEM25, NIN, ENPP2, PRDX6, NUP153, GLI2, CHST10, LAPTM4A, PIGS, CSRP2, IGFBP5, SOSTDC1, SMIM5, FRMPD4, STRA6, COL8A1,
ANO1, UGT2B7, CAPG, EYA1, CLK1, PGPEP1L, OR6N1, IPO5, ZNF644, CDC42EP4, PCDHGB6, CIB4, ZYG11A, FSD1, ADGRV1, CYB5R4, VGLL1, ITGB1, DLC1, BAHCC1, TK1, RUMY1, SEMA6A, CD151, PPP4R4,
UMODL1, SLC4A3, CTBS, EIF1AY, ABCA4, SCN3A, TTC36, ARL13A, ZNF286A, TGIF2, NDC80, ZNF579, ARL6IP6, CD55, GEMIN6, NPM3, IQUB, NT5E, SIL1, DNAH9, HNRNPAB, PHF2, CCDC92, CLMN, SNX2,
SELENOS, MYBL1, DEFB116, AMFR, SLC1A2, PARP4, HES2, CCT6B, VWA3A, LRRC46, ZDHHC9, PHYHIPL, GAPT, IRF8, SPOUT1, ACAD8, TYW5, C11orf65, RASSF9, OSMR, TMEM47, SLC41A1, SLC24A3, FZD7, SYNDIG1L,
TTC13, WDR37, TSSK1B, CD14, ZNF804A, MFSD11, ENKUR, HPSE2, ARMC3, ACSL3, GAS6, TBC1D8, DRAP1, COL13A1, BLOC1S6, FLNB, LZTS1, TMEM144, F11, RDH11, TGFBR2, C1QBP, PCGF1, ODAD1, SHC4,
FXYD3, TRIM6-TRIM34, OPLAH, PLXNB2, WWTR1, WFDC9, PRXL2A, LOXL3, MYCBP, CHCHD3, VIM, SH3TC1, TANGO6, LHFPL6, INTS2, ANXA5, SIN3B, SMARCC2, LRRC43, ZNF804B, CTTNBP2NL, OPALIN, GAL3ST1, PRPF18, DHRS9,
C8B, TMC7, GRHL2, MTR, RAMP3, ZNF558, CCT5, GGA1, AP1S3, MAP7D1, MED29, CCDC185, MSRB3, FOLR1, RBP1, COL6A6, COMMD3, AQP2, MEIOC, ALAS1, PRPF40B, CNOT6L, IQCE, PROS1, AHCYL1,
TBCD, GPC1, NECTIN4, PNPLA5, PCP4, FMO2, TAF15, C8orf74, LY6G5B, PDHB, TOB1, CAPRIN2, RAB39B, SMAD6, TAB3, PPT2, FAM53C, TAX1BP3, CLMB, MYOM2, GRID2IP, OSTM1, SLC15A4, MAPK15, UQCC6,
ANO2, STK11, SLC16A9, ATP4B, FRYL, TBC1D9, PGPEP1, MAP3K2, ANXA6, RNASE6, CFAP52, MORC4, LMTK3, TG, LATS2, TLK2, TRAPPC14, EIF4A1, HYKK, KLHDC7A, SPG11, IL18RAP, ATP6V0A2, GEMIN7, SBF1,
SRA1, VAV1, TSEN15, AMMECR1L, RNF182, CABCOCO1, CTNND1, KCTD6, MMP10, C9orf78, GKN2, ZIC5, SLC22A2, CACHD1, ZRANB1, GRM1, KCNC2, MOV10L1, KCNMA1, CACNG5, USF3, QRICH2, PDHX, RTKN2, CCDC34,
DTX3, ADORA1, APLP2, EPHX1, ANAPC7, ACAA2, OASL, GRAP, WDCP, ZNF800, PTPN3, RBM34, DRC11, TOP3A, VSIG8, ZNF726, CNPY1, ODF1, ITFG2, TNXB, RIMOC1, FYB2, DVL3, NEB, CLEC10A,
COL2A1, GJC1, DNAI1, PCDHGB7, SLC6A20, LRRC3C, SP8, HYAL4, CEP85, PGM5, MRGPRX4, CAMSAP2, KCNN3, CYP2C18, ACADM, SLC44A5, SERTAD2, YPEL2, ARV1, MSI1, SUZ12, HOMER2, ARHGAP30, ELMO1, GNPDA2,
DCST1, SERPINA5, IQCK, ARAF, XPO1, SOX10, GPSM3, PUS3, ALDH2, MB21D2, NANOS2, ZNF787, TRIM45, TANGO2, PCDHGC3, SSH1, RALGAPA1, PSPC1, FZR1, GPR12, BLVRB

Low expression (643):
PPIP5K2, GJD2, FSCN2, PSMA8, FGR, TESMIN, KCNH7, FHIT, KCNK13, RBL1, RNF138, IL33R, LINS1, RDH12, HPX, MAT1A, RLN3, ZZZ3, LRRC69, LRIT2, RXFP1, RUNX1, SGCZ, APOC2, SPON2,
CST5, ATP12A, PRPF3, TLX1, PAGR1, FUCA2, ADAM7, ZNF524, RMND1, TBATA, FIMP1, RBM19, IL20RB, ALG14, VASH1, AIPL1, GAB3, TRIQK, PAX6, MTF2, CDKN2B, SAA1, KLK3, ETV6, CRH,
STC2, SZT2, TARBP2, AP1M2, RUSC2, SGCD, RNF40, ZP2, GBP5, THOP1, MAB21L1, CRYBB1, COL19A1, SEPTIN14, VPS18, GSC, CCDC126, RIPOR3, KPNA3, SERPINA12, SCG2, GTF2H4, BIRC2, C14orf180, ADCY9,
PLPP7, ABCC9, PRMT2IP, FAM171A2, BRCA1, CRACR2B, RHBDL2, PTPN1, E2F3, CRNKL1, CLEC12A, ZNF786, GREM2, BTLA, TRPC5, BPIFB3, GNAT1, CAMK1G, KCNC4, TMEM240, XIRP1, TRPC7, SLC13A5, MAP4K1, PIK3AP1,
CCN3, CRHR1, ULK3, NRAP, FAM110C, GFM2, UBD, ARL5B, SLX9, RGS14, SLC22A16, FLI1, CDK1, CCNH, ACKR1, CD300LB, ZNF697, LYZL1, SDR16C5, ART5, ZC3H14, GRIK1, IL18R1, TERF2IP, CDX2,
ANKRD16, MANBAL, AMZ1, MYO1G, SLC35A4, MRPS5, IRAK4, BTG4, TRAF7, SEPTIN3, GABRG2, RAB9A, TH, SAP18, EML4, ARFGEF1, WNT1, GHRHR, ASCC3, ZNF366, GNE, TKFC, TSC1, PQBP1, GUCA1B,
GLIS1, CYFIP2, EEFSEC, MYBPC3, CRISP2, IQCH, PAX8, GINS4, HEMK2, CMC1, LGR5, SENP1, POLR2K, LMBR1L, EIF5, MSRB2, AURKC, PENK, PHOX2B, DOK5, DEPDC1B, INAVA, LAP3, OBI1, OR52I2,
SLC30A4, PARM1, PLK4, ZNF623, CHEK1, OR51F2, ADA, LRFN3, CPB2, MEIS3, PIN4, TUT1, STX7, CCHCR1, UBE2D1, TMCC3, OXT, LMNB2, ASB2, RNFT2, GALNT5, ZNF606, DNTT, SERPINE1, GALNT15,
L2HGDH, PNLIP, MSTO1, GRPR, MARVELD2, RCAN1, TGIF2LX, NDUFS6, ADAT2, RUNX3, PRSS12, FGFR3, PROC, GDF5, CCKAR, MBNL3, ALDH1L2, DAB2IP, VTA1, MUC6, GRIPAP1, LAMTOR4, GAREM2, SHPRH, ZNF202,
SLC52A2, TRA2A, SPATA9, ACSF3, SNAPC5, PEX11A, MTF1, STAC2, ITLN1, POLR1H, ZNF420, RAC2, DPY30, FHL5, EID3, ABHD16A, APOA2, RFTN1, RNF151, DCAF4, GUCY2F, HIF1AN, RWDD2B, COL4A2, RHBDF1,
HMOX2, CASP4, CDYL2, INSYN2A, GDF7, ADGRL2, RAG1, EPHB4, SART3, KCNV2, IL17D, SYNC, TAF1D, TMEM11, VPS72, GLMN, HDAC6, RBCK1, NPR2, EPM2A, HIP1, PIK3R5, CDC14B, GAL3ST4, KIAA1328,
ZNRF2, PKDREJ, NHERF4, PPP1R7, NCBP1, MYOT, SAXO1, BEST2, SH3BP5L, POMK, HSD17B2, SCAPER, CHRD, MFSD1, UXT, KASH5, TICAM2, BIRC3, SLC35F5, HOXB4, CYBC1, GPR149, DSC3, SHH, KIAA0232,
SLC10A6, COQ4, ERP29, MTCL3, MYBPH, ENTPD6, IL38, CBX1, WNT7A, SPOCK1, PDE3B, GSPT2, DCAF17, SMYD5, PABPN1L, ZBED5, PRMT2, APLF, ITIH1, CNGA2, CAMK2G, PCDHAC2, YWHAB, DPYSL4, DPF2,
NFXL1, TRAF3IP3, ADCY7, BTK, BCL10, MFSD6, SPTA1, TPO, STX1B, UNC119, GTF2H3, HPS4, GNAZ, ANKS6, GPR171, CDS2, MBTD1, GPR119, HSF1, NMUR2, GRTP1, IQSEC3, ETV3, ZZEF1, MEPE,
RARA, DKK2, RNF208, NCAPH2, ALDOB, CHRNB1, NRCAM, HSCB, ZNF43, PGAP1, MEGF8, MSR1, HBEGF, POU2AF2, FGF14, PAX3, AP4E1, TECTA, RPRM, TMED6, SLC26A8, ELAC2, RND3, SPATA19, VIL1,
NPAS3, CBLN4, KLK5, LIFR, ESM1, BPIFC, SFRP4, CPT1C, ATP6V0E2, CDH4, MCTP1, LRP11, ZNF438, MRPS12, ALKBH4, MMAA, RPS6KA5, POT1, NEUROD4, BSCL2, LRRC24, THOC3, PCDHB5, PHAX, USP49,
POLD2, PKNOX1, ROBO2, PRSS50, TFAP2A, GLRA3, CAPN9, IL17A, TRIM63, IRF9, CCN1, FAM180A, PFKFB2, RXFP2, KISS1, ZSWIM8, REST, DPYS, AURKB, COMMD8, GNAO1, SH3PXD2B, ASB6, SEC16B, RAX,
SEC24A, GDPD3, LOC102723545, ZBTB1, SPDEF, SLC38A12, WASHC5, CABP7, TLE1, ELMOD1, ALPK1, FBXL8, KRT14, POU2F2, CCIN, USP53, RECQL4, MRPL22, PSMF1, GABRP, SYN3, WASHC1, PLA1A, LOC100129361, CCSER1,
EFNA5, PDLIM1, ME2, CAMP, LRRTM3, CRADD, KPNA1, PPP1R35, COL24A1, CSN3, INTS7, EFNA3, UBL4A, FBF1, ZNF691, ZNF516, KLK9, PEX12, MEF2B, YJU2B, CCL28, TLE3, MED9, ZNF513, LYZL6,
CARD11, ACP3, CLDN9, ILF2, CRTAC1, HPCAL1, HMX3, RPP25, LOC100505478, ANKRD61, ABCB11, GJA8, GPC5, PTPRT, AMY2B, PSEN1, SLC17A8, SLC49A4, ZNF511, STX12, FKBP10, IFT70A, SLC9B1, ZBTB7C, TAF4B,
RUNX2, GPR35, GLYCTK, SLC4A7, KCNS3, GRID2, TBC1D19, RAB29, TMIE, CCDC59, EML6, E2F4, GPR85, IRGC, UGT2A3, PLEKHM1, CCR9, SLC9A6, ZFPM2, P2RX7, TRIB2, ANKRD49, TRAPPC11, TMEM128, MPP4,
IZUMO1R, TRMT9B, LSM12, TEKT3, DAP, SLC5A7, SCAP, RTL5, MCPH1, PIP4K2C, SERPINI1, SLC18A1, TMC2, IRF6, SENP7, RBMX2, ADCY3, TSGA10IP, GCK, RAD54B, CLEC1B, FGF20, MAML3, HCRTR1, MPO,
GDAP2, TMEM143, CRX, PNMT, PPM1D, ELF2, MTHFD2, LMAN1L, KLHL36, TEDC2, DLL1, AHCTF1, ASCL2, DPEP3, BAG2, FGF19, OPN1LW, ZBTB14, CDK10, SSTR5, CYB561A3, GTF3C1, ALDH1A3, ACRV1, NFKBIE,
WDR20, TRPV6, TMEM100, MRPS18C, MOGAT2, DDT, POGLUT1, MCOLN1, CCL4, TRIR, MIS18BP1, FXYD6, UGDH, CCNB3, COX6B1, CDH7, CHMP1A, CNTNAP4, RADIL, ZFP3, SFRP2, SRFBP1, DOK3, EIF4A3, EXOC5,
CCN2, ABCB10, RCL1, PLEKHF2, ACTR10, MLXIPL, ERBB2, PYCR3, CBX3, CERS3, CHL1, FAM135B, ADAMTS2, COX15, C19orf44, N4BP2L1, CD38, NUDT16, NTM, IGF1, ZNF717, PEG10, TBC1D30, DHX34, DGKD,
DSC2, SVIP, ARX, MCM3AP, C2orf42, PEMT, SLX4, ADH4, ASF1A, GHRL, LDOC1, PEX5, MOSPD3, SUMO3, CDH18, PCTP, LOC81691, DMAC2
